# Ellis-Van Creveld Syndrome

Organism: Homo sapiens
Source: DisGeNET, all sources
Class: Disease or Syndrome

Score 0.3 or more (4):
EVC2, EVC, GLI1, DYNC2LI1

Score 0.1 to 0.3 (1):
- CRMP1 (collapsin response mediator protein 1)

Score below 0.1, mostly text-mined (6):
WDR35 KPNA4 MSX1 IFT57 STK32B EFCAB7

UMLS: C0013903
